Organism: Gallus gallus
Source: Gene Ontology annotations
Aspect: biological process
Evidence codes: IBA biological aspect of ancestor; IEA electronic annotation

Genes annotated directly (2):
- ATP2C1 (ATPase secretory pathway Ca2+ transporting 1): involved in, IEA
- TMEM165 (transmembrane protein 165): involved in, IBA; IEA

GO term: Golgi calcium ion transport
The directed movement of calcium ions (Ca2+) into, out of or within the Golgi apparatus.
Identifier: GO:0032472
Synonyms: Golgi calcium transport
Parent terms: is a calcium ion transport
